# ZSCAN16 (zinc finger and SCAN domain containing 16)

Organism: Homo sapiens
Source: ChEA3 tissue library, muscle
Content: genes co-expressed with the factor in samples of this tissue

Co-expressed genes (300):
POLR2K, RPP30, NOL7, MRPL32, DCTN6, YAE1, PDCD10, EEF1E1, DYRK4, MRPL47, MRPS14, EAPP, SARNP, IFT43, TCEAL8, GGPS1, RPL21P119, SNRPB2, DEMA1, HYLS1, CRIPT, TMEM126B, RBX1, ARMCX7P, HSPE1P4,
TAF9, IFTAP, RPF1, KIAA1586, TRMT112, BTF3L4, C14orf119, FRG1, TTC9C, RAMAC, MED19, SEC61G, C2orf76, CETN3, COMMD2, RPL7P6, MED31, CCDC174, MRPS21, NEUROD2, CCDC59, ANAPC10, DPY30, TMEM60, LSM8,
HPF1, THYN1, SRP19, NME5, METTL18, RBMX2, ZBED11, SHLD3, ZNF35, ZNF223, COMMD3, TXNDC9, PSMG2, DYNLT1, COX7A2, RBM34, SF3B6, RPL26L1, ACOT13, RPL34, TBP, PIERCE2, MBIP, EXOSC8, TOMM5,
RPL21P18, TIMM8A, SSBP1, MED21, ALG5, CWC27, TAF12, RBIS, FUNDC1, AK6, MAGOHB, COX6A1, ARL3, RP11-34P1.2, RPL36AL, RPL31, PSMA3, TMEM267, EXOSC1, TIMM9, SS18L2, PFDN4, LSM3, CETN2, DYNLT2B,
C11orf58, METTL5, RP11-157G21.2, GLRX2, RFC1, RTRAF, LRRC69, POLR2G, RNF181, SFR1, NEUROD1, RNF113A, RPS3AP12, NOP10, LEO1, CENPS, RWDD2A, VPS29, PPIL4, ZCCHC17, COMMD6, PPIL3, GGCT, ASTE1, RP11-466H18.1,
CKLF, TEX30, ACP1, CISD2, AC079922.2, CTC-359D24.3, RP11-613M5.2, RPS27L, CTD-2510F5.6, ENY2, TMA16, ORC5, TMEM69, PTRH2, RPS15A, COA4, PPCS, CASP6, TMBIM4, DGUOK, PIN4, TMEM216, TBCA, DYNLRB1, RPSAP48,
LSM5, IFT25, MRPS18C, RP11-175B9.3, CIRSR, ZNF415, HINT1, DYNLL1, TRAPPC2B, FRG1CP, SLIRP, LY96, TEFM, PSMA5, PSENEN, RPP21, B9D1, GET1, RP11-572P18.1, IFT74, LARP7, AC007906.1, OST4, KRTCAP2, RPS13,
DPH5, MRPS23, MPHOSPH10, AC098828.3, RP11-330L19.2, COIL, NRBF2, NDUFAF2, DNAAF2, RP11-452N17.1, CHMP5, TAX1BP1, RPL21P43, COX7A2L, SDF2, RPL35A, TZMP1, DAD1, RP11-492M23.2, SPCS2, C11orf98, PDZD11, RP11-106M7.4, HIKESHI, BNIP1,
DPCD, FAM229B, LRIF1, CFAP36, POLR2H, RP11-7F17.1, ANKRD49, ZNF610, NDUFC2-KCTD14, RPL35AP33, GTF2A2, FRG1JP, SWI5, PBDC1, NACA3P, CFDP1, RPL12P17, EIF3M, RPL32P31, LAMTOR4, NPM1P40, POP5, PYM1, NGDN, ARL13B,
DNAJC15, DNAJC19P9, TMEM14C, ADPRM, RPL34P31, RPL9P2, ZCRB1, CDC123, RPL21P120, SLC25A14, ORMDL2, RPL6P27, UBL5, SMIM11B, RP11-48B14.1, RPL31P11, RP4-612B18.1, LAMTOR3, RPL3P4, VCF2, RABIF, TMEM223, RP11-543P15.1, PIGC, DUSP11,
CD58, RP11-314A20.1, RP11-112J1.1, SDHAF3, FRG1BP, BBS12, ATP6V1G1, CFAP20, SNRPC, MCTS1, RP11-296O14.1, RP11-302B13.1, RPL12P1, MEA1, RPL17P22, RSL24D1, RPL18AP3, LSM1, RP11-466F5.3, AC111155.1, POC5, RP3-406A7.3, RAB9A, CTD-2287O16.1, BTF3L4P2,
POLR1C, RP11-203F10.6, RP11-389O22.4, RP1-40G4P.1, ATP5F1E, PSMA2, RPS23, RPS14, ZNF830, RP4-612B15.2, RP11-267J23.1, RPL32, RPL34P6, RPL21P10, RPL34P27, NEDD8, LAMTOR5, NBDY, GLOD4, VPS25, RP11-466F5.9, RPL36AP10, C1orf54, RPL34P1, RPS19
